Organism: Mus musculus
Source: Gene Ontology annotations
Aspect: biological process
Further genes annotated only to more specific terms: 1261
Evidence codes: IEA electronic annotation

Genes annotated directly: involved in, IEA (12):
- Ager (advanced glycosylation end product-specific receptor)
- Atm (ataxia telangiectasia mutated)
- Epha4 (Eph receptor A4)
- Epha5 (Eph receptor A5)
- Inpp5k (inositol polyphosphate 5-phosphatase K)
- Ins1 (insulin I)
- Kat5 (K(lysine) acetyltransferase 5)
- P2ry6 (pyrimidinergic receptor P2Y, G-protein coupled, 6)
- Park7 (Parkinson disease (autosomal recessive, early onset) 7)
- Parp1 (poly (ADP-ribose) polymerase family, member 1)
- Tnfaip3 (tumor necrosis factor, alpha-induced protein 3)
- Traf6 (TNF receptor-associated factor 6)

GO term: cellular response to oxygen-containing compound
Any process that results in a change in state or activity of a cell (in terms of movement, secretion, enzyme production, gene expression, etc.) as a result of an oxygen-containing compound stimulus.
Identifier: GO:1901701
Synonyms: cellular response to oxygen molecular entity
Parent terms: is a cellular response to chemical stimulus; is a response to oxygen-containing compound
Child terms with annotated genes: cellular response to reactive oxygen species (142); cellular response to nitrogen dioxide (1); cellular response to trichostatin A (6); cellular response to sterol (22); cellular response to methionine (7); cellular response to lipopolysaccharide (284); cellular response to lipoteichoic acid (10); cellular response to peptidoglycan (9); cellular response to muramyl dipeptide (10); cellular response to folic acid (2); cellular response to L-leucine (13); cellular response to phenylalanine (24); cellular response to carbon dioxide (2); cellular response to chromate (1); cellular response to retinoic acid (62); cellular response to vitamin D (16); cellular response to vitamin E (1); cellular response to cocaine (10); cellular response to ATP (15); cellular response to cAMP (59); cellular response to cGMP (7); cellular response to carbohydrate stimulus (114); cellular response to ether (14); cellular response to peptide hormone stimulus (297); cellular response to estradiol stimulus (35); cellular response to fatty acid (41); cellular response to triglyceride (2); cellular response to hydroperoxide (10); cellular response to water stimulus (6); cellular response to heparin (3); cellular response to mycophenolic acid (2); cellular response to nitric oxide (17); cellular response to catecholamine stimulus (46); cellular response to methyl methanesulfonate (1); cellular response to actinomycin D (3); cellular response to dithiothreitol (1); cellular response to cytochalasin B (1); cellular response to glutathione (3); cellular response to thyroxine stimulus (2); cellular response to alcohol (141); cellular response to aldehyde (26); cellular response to ketone (141); cellular response to bile acid (5); cellular response to L-arginine (3); cellular response to arsenite(3-) (2); cellular response to arsenite ion (3); cellular response to bisphenol A (3); cellular response to serotonin (3); cellular response to acadesine (1); cellular response to tetrahydrofolate (1); cellular response to 1-oleoyl-sn-glycerol 3-phosphate (1); cellular response to glycoprotein (5); cellular response to glucoside (1); cellular response to resveratrol (1); cellular response to amyloid-beta (44); cellular response to L-glutamine (3); cellular response to bleomycin (2); cellular response to acetylcholine (61); cellular response to L-glutamate (6); cellular response to 3,3',5-triiodo-L-thyronine (1)
